mmu00603 Glycosphingolipid biosynthesis globo series
Mus musculus, miEAA, miRWalk Pathways mature

microRNAs (12):
mmu-let-7b-5p, mmu-miR-149-5p, mmu-miR-15a-5p, mmu-miR-190a-5p, mmu-miR-19b-3p, mmu-miR-223-3p, mmu-miR-24-3p, mmu-miR-297a-5p, mmu-miR-301b-3p, mmu-miR-340-5p, mmu-miR-362-5p, mmu-miR-9-5p
